Epithelial cell Type 2, Lung
Homo sapiens, CellMarker 2.0

Papers: Identification of kidney injury released circulating osteopontin as causal agent of respiratory failure. Science advances 2022 (PMID 35213222)
Tissue: Lung
Condition: normal

Marker genes (1):
- SFTPD (surfactant protein D): experiment (PMID 35213222)
